ONECUT3 (one cut homeobox 3)
Homo sapiens, ChEA3 tissue library, colon

Content: genes co-expressed with the factor in samples of this tissue

Co-expressed genes (300):
AP1S3, UNC13A, PNPLA5, TMEM221, MSLNL, CHD5, M1AP, ELFN2, MAGEB2, GTPBP3, LMX1B, PDP1, KIF18B, PPRC1, AKAP12, EEF1A2, MEIOSIN, SLC10A4, GTSF1, AC026954.6, HBE1, CPA4, RAC3, NKX1-2, OTX1,
MAGEA2, GNL2, POLR3G, CPNE7, SYT3, FBXL16, MAPT, LHX2, MRPS23, KRTAP2-5P, GAMT, TNNT1, FRMD5, NKX2-8, GUCA1B, NLRP2, SYTL3, GSTM3P1, NOC2L, NAF1, HSP90AB1, LRIT3, DIRAS1, CST6, HS3ST1,
TWNK, HEATR6, NTSR1, SIM2, CILP2, SLC27A6, RASGEF1A, EXOSC9, ANKRD19P, GABRQ, HMGA1, ARL14EPL, PDCD11, PLAC8L1, GABRD, UBE2O, ABHD10, KCNH3, TONSL, RP11-490K7.4, KRTAP2-4, SNAPC4, RECQL4, RP11-21I4.3, RP11-11A9.1,
NALF2, LRRK1, RP1-85D24.1, GPAT2, MKI67, ANKRD40, TP73, DCBLD2, RP11-381E24.1, KHSRPP1, LARGE2, RP11-281P11.1, AACSP1, NUP188, RTBDN, FOXD4, ZIC2, CDT1, SLC35F3, EREG, ISYNA1, ICAM5, EMC1, PLEKHN1, PPP1R1C,
ACTR5, BOP1, EZR, SLC22A31, MYBBP1A, FASN, SIX4, UTP4, NKX6-1, MCIDAS, ALYREF, PRMT5, CFAP46, EXOSC2, DNMT1, B4GALNT1, GCSH, TICRR, KHSRP, WNT16, MYH15, TMEM201, KLHL17, CSAG3, VARS1,
LRFN1, MTHFD1L, MAGEA3, CRLF1, CTU2, NTF4, CGB2, PABIR2, TYMS, TRIM28, CGB7, PRRT4, ITPRIPL1, PPAN-P2RY11, FBXO41, POLR1A, SHISA8, ERRFI1, NME1, DNAAF3, TSPAN5, ANKRD11, RBMXL2, TUBGCP4, CDH22,
POP1, OR51B4, SULT4A1, ARHGAP29, DUSP4, POLR1G, TLCD5, KITLG, TIAM1, KCNQ2, TERF2, SHOX2, MCM5, CCNYL2, GSTO2, NPW, METTL16, POMGNT2, FOXD4L1, TCOF1, DCAF1, TECTA, DDX55, SHCBP1, EXTL3,
ZNF778, POLE, WDR3, RP1-27O5.3, AIRIM, GABRG2, ARHGAP39, LMNB2, THOC5, WWC1, AP3S1, CCDC137, CFAP77, MAPK12, TSSK5P, NAT10, EME1, TERT, FAM24A, MPP3, ADGRL1, PYCR1, ARHGEF4, TAF9P3, ELAVL1,
NACC1, RRP9, EIF1AD, CYP24A1, HOXC9, SLC16A8, PPAT, NPLOC4, URB1, AC068134.10, PNO1, KLK8, CHAF1B, DBF4B, RTN4RL1, CTB-60B18.23, HCN4, RNPS1, DHX30, RP11-382A18.3, CCNF, AMZ2, MCM10, MAGEB17, QTRT2,
E2F3, TNNI3, CAD, GTPBP4, PLEKHH3, GCN1, ERI1, CTB-60B18.22, TBC1D30, FAM234B, SRP68, RTN4RL2, CIBAR1, ASIC1, KREMEN2, QSOX2, ARHGEF19, DPF1, BYSL, GTSE1, DDX19A, FOXD4L5, GFY, RP13-685P2.7, CCNE1,
CHAMP1, GART, USP46, CDH3, RP11-927P21.7, ZNF142, GAL, PAICS, SSH1, FOXC1, WNT10B, RBP7, MED17, FOSL1, ACP7, ESPL1, AANAT, GEMIN4, FOXD4L6, ATAD3B, PRPF8, CACNA1B, ATG12, DMKN, DDX46,
SRRD, STIP1, AOC2, COX4I1P2, NASP, KPNA2, PAX2, RP5-882O7.1, CTXN1, IRX4, DNAAF5, NUCLEOLIN, CDR2L, UHRF1, PAK6, MYH16, GBX1, SPINDOC, GAREM2, PLK1, CFAP418, NEIL2, STIL, CYCSP10, CCDC63
